# synaptic signaling (GO:0099536)

Organism: Mus musculus
Source: miEAA, GO Annotations indirect mature

microRNAs (42):
mmu-miR-362-3p, mmu-miR-466h-5p, mmu-miR-466d-5p, mmu-miR-324-3p, mmu-miR-466f-3p, mmu-miR-329-3p, mmu-miR-511-3p, mmu-miR-489-3p, mmu-miR-3065-5p, mmu-miR-466l-5p, mmu-miR-466k, mmu-miR-1b-5p, mmu-miR-425-5p, mmu-miR-1187, mmu-miR-758-3p, mmu-miR-223-3p, mmu-miR-24-3p, mmu-miR-669f-3p, mmu-miR-669m-5p, mmu-miR-9-5p, mmu-miR-17-5p, mmu-miR-466p-5p, mmu-miR-340-5p, mmu-miR-136-5p, mmu-miR-31-5p,
mmu-miR-466j, mmu-miR-1198-5p, mmu-miR-124-3p, mmu-miR-210-3p, mmu-miR-27b-3p, mmu-miR-665-3p, mmu-miR-466e-5p, mmu-miR-466f, mmu-miR-206-3p, mmu-miR-466m-5p, mmu-miR-466n-5p, mmu-let-7b-5p, mmu-miR-129-5p, mmu-miR-466i-5p, mmu-miR-466a-5p, mmu-miR-467f, mmu-miR-15a-5p
